GO term: JAK pathway signal transduction adaptor activity
Species: Sus scrofa
Database: Gene Ontology annotations
Description: The binding activity of a molecule that brings together two molecules of the JAK signal transduction pathway, permitting them to function in a coordinated way.
Identifier: GO:0008269
Parent terms: is a signaling adaptor activity
Aspect: molecular function
Evidence codes: IEA electronic annotation

Genes annotated directly (1):
- IFNAR1 (interferon alpha and beta receptor subunit 1): enables, IEA
